Organism: Mus musculus
Source: Alliance of Genome Resources disease annotations
Evidence codes: IEA electronic annotation

Associated genes (1):
- Gabrg2 (gamma-aminobutyric acid type A receptor, subunit gamma 2): implicated via orthology, IEA based on GABRG2 (Hsa)

Disease: familial febrile seizures 8
A familial febrile seizures that has material basis in heterozygous mutation in the GABRG2 gene on chromosome 5q34.
Identifier: DOID:0111298
Synonyms: familial febrile convulsions 8; FEB8; GEFS+3 familial febrile seizures 8
Parent terms: is a familial febrile seizures
